Organism: Homo sapiens
Source: Harmonizome dataset GeneRIF Biological Term Annotations
Set type: biological term
Association: gene-biological term associations from literature-supported statements describing functions of genes
Measurement: association by literature curation

Genes (32):
- RPA1 (replication protein A1)
- CDKN1A (cyclin dependent kinase inhibitor 1A)
- USP7 (ubiquitin specific peptidase 7)
- HMGB1 (high mobility group box 1)
- GTF2H4 (general transcription factor IIH subunit 4)
- XPA (XPA, DNA damage recognition and repair factor)
- ERCC4 (ERCC excision repair 4, endonuclease catalytic subunit)
- XRCC1 (X-ray repair cross complementing 1)
- ERCC5 (ERCC excision repair 5, endonuclease)
- MIR192 (microRNA 192)
- ERCC3 (ERCC excision repair 3, TFIIH core complex helicase subunit)
- E2F1 (E2F transcription factor 1)
- RNF2 (ring finger protein 2)
- TP63 (tumor protein p63)
- GLI1 (GLI family zinc finger 1)
- CUL4B (cullin 4B)
- H2AX (H2A.X variant histone)
- VCP (valosin containing protein)
- PARP1 (poly(ADP-ribose) polymerase 1)
- CCNH (cyclin H)
- DDB1 (damage specific DNA binding protein 1)
- DDB2 (damage specific DNA binding protein 2)
- EIF3A (eukaryotic translation initiation factor 3 subunit A)
- ERCC2 (ERCC excision repair 2, TFIIH core complex helicase subunit)
- SIRT1 (sirtuin 1)
- XPC (XPC complex subunit, DNA damage recognition and repair factor)
- MMS19 (MMS19 cytosolic iron-sulfur assembly component)
- MAPK14 (mitogen-activated protein kinase 14)
- ERCC1 (ERCC excision repair 1, endonuclease non-catalytic subunit)
- JUN (Jun proto-oncogene, AP-1 transcription factor subunit)
- CUL4A (cullin 4A)
- MDM2 (MDM2 proto-oncogene)

Set: ner
A DNA repair process in which a small region of the strand surrounding the damage is removed from the DNA helix as an oligonucleotide. The small gap left in the DNA helix is filled in by the sequential action of DNA polymerase and DNA ligase. Nucleotide excision repair recognizes a wide range of substrates, including damage caused by UV irradiation (pyrimidine dimers and 6-4 photoproducts) and chemicals (intrastrand cross-links and bulky adducts). (Gene Ontology, GO_0006289)
